Organism: Mus musculus
Source: TFLink, small-scale evidence

Targets (13):
- Wnt10a (WNT family member 10A): inferred by curator [TRRUST]; PMID 7787888, 29087512
- Tcf3 (transcription factor 3): chromatin immunoprecipitation assay, inferred by curator [GTRD, TRRUST]; PMID 7787888, 29087512, 27924024
- Tcf7l1 (transcription factor 7 like 1 (T cell specific, HMG box)): inferred by curator [TRRUST]; PMID 7787888, 29087512
- Maoa (monoamine oxidase A): chromatin immunoprecipitation assay, inferred by curator [GTRD, TRRUST]; PMID 29087512, 18439826, 27924024
- Per2 (period circadian clock 2): inferred by curator [TRRUST]; PMID 29087512, 24051492
- Ctnnb1 (catenin beta 1): chromatin immunoprecipitation assay, inferred by curator [GTRD, TRRUST]; PMID 7787888, 29087512, 27924024
- Bhlhe40 (basic helix-loop-helix family, member e40): chromatin immunoprecipitation assay, inferred by curator [GTRD, TRRUST]; PMID 16267380, 29087512, 27924024, 19032342
- Vwf (Von Willebrand factor): inferred by curator [TRRUST]; PMID 29087512, 20658528
- Cxcl5 (C-X-C motif chemokine ligand 5): inferred by curator [TRRUST]; PMID 25064128, 29087512
- Dbp (D site albumin promoter binding protein): chromatin immunoprecipitation assay, inferred by curator [GTRD, TRRUST]; PMID 16474407, 29087512, 27924024
- Nfe2l2 (nuclear factor, erythroid derived 2, like 2): chromatin immunoprecipitation assay, inferred by curator [GTRD, TRRUST]; PMID 29087512, 23547261, 27924024
- Bhlhe41 (basic helix-loop-helix family, member e41): chromatin immunoprecipitation assay, inferred by curator [GTRD, TRRUST]; PMID 16267380, 29087512, 27924024
- Per1 (period circadian clock 1): chromatin immunoprecipitation assay, inferred by curator [GTRD, TRRUST]; PMID 16267380, 21479263, 12397359, 12544823, 27924024, 29087512 and 1 more

Transcription factor: Arntl (basic helix-loop-helix ARNT like 1)
